Organism: Homo sapiens
Source: Harmonizome dataset DisGeNET Gene-Phenotype Associations
Set type: phenotype
Association: gene-phenotype associations curated from genetic association studies
Measurement: genetic association by data aggregation from genome-wide association and other genetic association studies

Genes (15):
ABCB5, BRAF, EGFR, IFNG, IL4I1, KLC1, MICA, MLANA, MME, NES, NGFR, RTL1, TERT, VEGFA, XRCC3

Set: Melanoma
A malignant neoplasm derived from cells that are capable of forming melanin, which may occur in the skin of any part of the body, in the eye, or, rarely, in the mucous membranes of the genitalia, anus, oral cavity, or other sites. It occurs mostly in adults and may originate de novo or from a pigmented nevus or malignant lentigo. Melanomas frequently metastasize widely, and the regional lymph nodes, liver, lungs, and brain are likely to be involved. The incidence of malignant skin melanomas is rising rapidly in all parts of the world. (Stedman, 25th ed; from Rook et al., Textbook of Dermatology, 4th ed, p2445). A malignant, usually aggressive tumor composed of atypical, neoplastic melanocytes. Most often, melanomas arise in the skin (cutaneous melanomas) and include the following histologic subtypes: superficial spreading melanoma, nodular melanoma, acral lentiginous melanoma, and lentigo maligna melanoma. Cutaneous melanomas may arise from acquired or congenital melanocytic or dysplastic nevi. Melanomas may also arise in other anatomic sites including the gastrointestinal system, eye, urinary tract, and reproductive system. Melanomas frequently metastasize to lymph nodes, liver, lungs, and brain. (Experimental Factor Ontology, EFO_0000756)
Link: https://www.disgenet.org/browser/0/1/0/C0730308
